mitotic chromosome condensation
Candida albicans SC5314, Gene Ontology annotations

The cell cycle process in which chromatin structure is compacted prior to and during mitosis in eukaryotic cells.

Identifier: GO:0007076
Parent terms: is a chromosome condensation; is a mitotic cell cycle process; part of mitotic sister chromatid segregation
Aspect: biological process
Evidence codes: IBA biological aspect of ancestor; IEA electronic annotation

Genes annotated directly (3):
- TOP2 (DNA topoisomerase 2): acts upstream of or within, IEA
- HTA1 (Hta1p): acts upstream of or within, IEA
- CAALFM_CR02770CA (E1 ubiquitin-activating protein): acts upstream of or within, IEA

Genes annotated directly: involved in, IBA (4):
SMC4, YCG1, BRN1, YCS4
